MYOCD (myocardin)
Homo sapiens, TransmiR v3, ChIP-seq

Level 1: binding at a predicted promoter (12):
- hsa-mir-3648-2
- hsa-mir-582
- hsa-mir-4477a
- hsa-mir-634
- hsa-mir-10396a
- hsa-mir-7973-2
- hsa-mir-8078
- hsa-mir-378d-2
- hsa-mir-6740
- hsa-mir-1302-3
- hsa-mir-6129
- hsa-mir-8089

Level 2: binding at a promoter supported by high-throughput data (8):
hsa-mir-5586, hsa-mir-3171, hsa-mir-4729, hsa-mir-1258, hsa-mir-1203, hsa-mir-7843, hsa-mir-887, hsa-mir-8086
